# Costello syndrome

Organism: Homo sapiens
Source: GenCC gene-disease validity submissions

Genes (2):
- HRAS (HRas proto-oncogene, GTPase): definitive (autosomal dominant, ClinGen) PMID:17979197 PMID:19035362; strong (autosomal dominant, Genomics England PanelApp) PMID:16170316 PMID:16443854; strong (autosomal dominant, Labcorp Genetics (formerly Invitae)) PMID:16170316; supportive (autosomal dominant, Orphanet) PMID:20301680; 2 more
- NRAS (NRAS proto-oncogene, GTPase): limited (autosomal dominant, ClinGen) PMID:23875798 PMID:28594414

Shown not to apply (7):
- BRAF (B-Raf proto-oncogene, serine/threonine kinase): disputed evidence (autosomal dominant, ClinGen) PMID:16804887
- KRAS (KRas proto-oncogene, GTPase): disputed evidence (autosomal dominant, ClinGen) PMID:16773572 PMID:17056636
- MAP2K1 (mitogen-activated protein kinase kinase 1): disputed evidence (autosomal dominant, ClinGen)
- PTPN11 (protein tyrosine phosphatase non-receptor type 11): disputed evidence (autosomal dominant, ClinGen)
- RAF1 (Raf-1 proto-oncogene, serine/threonine kinase): disputed evidence (autosomal dominant, ClinGen) PMID:20052757
- SHOC2 (SHOC2 leucine rich repeat scaffold protein): disputed evidence (autosomal dominant, ClinGen) PMID:20882035
- SOS1 (SOS Ras/Rac guanine nucleotide exchange factor 1): disputed evidence (autosomal dominant, ClinGen) PMID:20030748

Identifier: MONDO:0009026
